Organism: Danio rerio
Source: FishEnrichr library Anatomy GeneRIF Predicted zscore
Set type: genes predicted for the term from their co-expression with genes already linked to it

Genes (27):
- alcamb (activated leukocyte cell adhesion molecule b)
- amotl2a (angiomotin like 2a)
- cemip2 (cell migration inducing hyaluronidase 2)
- dld (deltaD)
- dusp6 (dual specificity phosphatase 6)
- dvl2 (dishevelled segment polarity protein 2)
- erbb2 (erb-b2 receptor tyrosine kinase 2)
- fbl (fibrillarin rRNA 2'-O-methyltransferase)
- fgfr1a (fibroblast growth factor receptor 1a)
- frem1b (Fras1 related extracellular matrix 1b)
- fzd2 (frizzled class receptor 2)
- fzd7b (frizzled class receptor 7b)
- gpc4 (glypican 4)
- lamb1a (laminin subunit beta 1a)
- metap2b (methionyl aminopeptidase 2b)
- net1 (neuroepithelial cell transforming 1)
- notch3 (notch receptor 3)
- nrarpa (NOTCH regulated ankyrin repeat protein a)
- pcdh18b (protocadherin 18b)
- sae1 (SUMO1 activating enzyme subunit 1)
- smarca4a (SWI/SNF related BAF chromatin remodeling complex subunit ATPase 4a)
- smo (smoothened, frizzled class receptor)
- snai1a (snail family zinc finger 1a)
- vangl2 (VANGL planar cell polarity protein 2)
- wls (Wnt ligand secretion mediator)
- wnt5b (wingless-type MMTV integration site family, member 5b)
- yap1 (Yes1 associated transcriptional regulator)

Gene list: myoseptum
